Organism: Canis lupus familiaris
Source: Gene Ontology annotations
Aspect: biological process
Evidence codes: IEA electronic annotation

Genes annotated directly: involved in, IEA (8):
- PTPN22 (protein tyrosine phosphatase non-receptor type 22)
- CD36 (CD36 molecule)
- WDFY1 (WD repeat and FYVE domain containing 1)
- IFI35 (interferon induced protein 35)
- F2RL1 (F2R like trypsin receptor 1)
- LTF (lactotransferrin)
- ZNRF1 (zinc and ring finger 1)
- LBP (lipopolysaccharide binding protein)

GO term: positive regulation of toll-like receptor 4 signaling pathway
Any process that activates or increases the frequency, rate, or extent of toll-like receptor 4 signaling pathway.
Identifier: GO:0034145
Synonyms: positive regulation of TLR4 signaling pathway; positive regulation of toll-like receptor 4 signalling pathway
Parent terms: is a regulation of toll-like receptor 4 signaling pathway; is a positive regulation of pattern recognition receptor signaling pathway
Regulates: positively regulates toll-like receptor 4 signaling pathway
